# negative regulation of tumor necrosis factor-mediated signaling pathway

Organism: Drosophila melanogaster
Source: Gene Ontology annotations
Aspect: biological process
Evidence codes: IGI genetic interaction

Any process that decreases the rate or extent of the tumor necrosis factor-mediated signaling pathway. The tumor necrosis factor-mediated signaling pathway is the series of molecular signals generated as a consequence of tumor necrosis factor binding to a cell surface receptor.

Genes annotated directly (5):
- Alg3 (ALG3, alpha-1,3- mannosyltransferase): involved in, IGI with grnd PMID:29870719
- HUWE1 (HECT, UBA and WWE domain containing E3 ubiquitin protein ligase 1): involved in, IGI with grnd, egr PMID:30261639
- pont (pontin): involved in, IGI with egr PMID:30062057
- puc (puckered): involved in, IGI with egr PMID:12176339; IGI with egr PMID:12894227; IGI with egr PMID:19223855; IGI with egr PMID:25874673; 2 more
- Strip (Striatin interacting protein): involved in, IGI with egr PMID:31164352

Identifier: GO:0010804
Synonyms: negative regulation of TNF signaling; negative regulation of TNF-mediated signaling pathway; negative regulation of tumor necrosis factor-mediated signalling pathway
Parent terms: is a negative regulation of cytokine-mediated signaling pathway; is a regulation of tumor necrosis factor-mediated signaling pathway
Regulates: negatively regulates tumor necrosis factor-mediated signaling pathway
